Transcription factor: IRF9 (interferon regulatory factor 9)
Species: Homo sapiens
Database: ChEA3 tissue library, adipose
Content: genes co-expressed with the factor in samples of this tissue

Co-expressed genes (300):
IFITM1, IFI35, TAP2, SHFL, XAF1, RP11-1094M14.8, TRIM21, SLC25A28, CD74, RGL2, CHKB, MYD88, UBA7, EPSTI1, KAT2A, HLA-E, RTP4, CTDSP1, NXF1, APOL3, HLA-F, TAPBPL, PSMB8, HLA-B, HLA-DPA1,
CD40, TNFSF10, PARP12, GDPD3, BTN3A1, HLA-DPB1, CDK5RAP3, TMEM273, PRKRIP1, SAMD9L, DHX58, APOL1, RIPK3, DEDD, RSAD2, PTPN18, RSRP1, IFI27, ESAM, PLSCR1, MLKL, PHF11, MTMR9LP, CMPK2, B2M,
MOV10, PARP9, IFI44, GIMAP6, ALS2CL, OAS2, ARHGAP27, GIMAP5, RBM6, GIMAP1, STING1, MX1, RAPGEF3, ARHGDIB, MFNG, ACKR1, TMEM198B, IL18BP, STX16, TTLL3, PSMB9, CYTH1, ICAM2, BGLAP, RAMP3,
ZNF251, SH3GL1P3, PLD2, USHBP1, CCL14, ARRDC2, TNFRSF14, ADCY4, OAS3, ARHGEF15, IFIH1, PHF1, GBP2, BTN2A1, CARD16, TDRD10, HLA-DRA, PILRB, TYMP, ANKRD10, FLOT1, MT-ATP6, TMEM74B, CAPN11, CLK2,
GPIHBP1, TRIP10, CDC16, CPSF7, CENPT, IL3RA, WASH6P, CALML4, NLRP1, HLA-C, ABTB1, IKBKB, CTSH, MT-ND2, MEOX1, RP13-104F24.3, PDCL3P4, SUN1, RALGDS, MMRN2, CBX7, PARP14, CCNL2, CDH5, MAPK3,
NPIPB3, HOXB3, AHSA2P, POPDC2, MT-ND6, RP13-104F24.1, EFNA1, POU6F1, BTNL9, CIMAP1B, IFI44L, CDC37, INO80E, OR2S1P, TAP1, COX4I2, CRTC2, TINAGL1, GJA4, TMEM109, GIMAP8, HCG4P11, MYO15B, GABBR1, ARGLU1,
ZNF83, ECSCR, AC255361.1, IFI16, HLA-DQB1, GIMAP7, SPNS2, DCST2, CA4, N4BP2L1, ROBO4, STAT6, MX2, MLLT6, NDRG2, IFIT2, FLI1, HLA-DRB1, PLVAP, DNAJB6, FAM156B, CRYGS, HOXD4, CLEC14A, MT-ND3,
PBX2, APBB3, PRR14, CLK1, SCARF1, LCAT, RASGRP2, DEFB124, HVCN1, TNFRSF1B, NOTCH4, ACCS, MAN2A2, DIPK2B, BTN3A3, NEIL1, SH2B1, CD300LG, S1PR1, GMFG, TUBG2, RAMP2, ARAP3, GDI1, PKN3,
RP11-693N9.2, HSF4, FAM229A, CWC25, CIDEB, RNASE1, NEK3, CD34, IRF3, TNFAIP2, TAGLN2, TINF2, HCLS1, CDK9, FAM193B, PLA1A, MT-CO1, SPRYD3, TNFRSF25, MT-ND4, DAZAP2, AMY2B, LMBR1L, TNFSF13, HLA-DOA,
KLKB1, TSPAN15, PRPF3, GNGT2, TAF1C, LPCAT4, TNFSF12, UPF3A, LY6G5B, HERC5, BRD7, SLC25A27, VEGFB, CD4, RASSF1, NCF4, GPSM3, CEACAM21, OXER1, AQP1, GOLGA8A, ANKRD29, NAPSB, LILRB2, CLU,
CLIC2, SH2D3C, NLRC5, LITAF, TTC31, GRIPAP1, PML, WAS, CRIP1, ASLP1, ENGASE, SLC15A3, HDAC7, MT-ATP8, SAP25, VIP, LGI4, VIPR1, LPAR6, GIMAP4, IL32, GNG11, ADGRG1, JAM2, SH3GLB2,
RASL12, CYBC1, TMEM37, ACIN1, FBXW4, ARHGAP4, MT-ND1, RP4-635E18.9, AIF1L, MT-CO3, TIE1, IFIT3, ATG16L2, MAOB, ST6GAL1, VSIR, KHNYN, NMI, RAB24, MKNK1, BTN2A2, CENATAC, ERG, GPRC5B, SF1
